Organism: Homo sapiens
Source: Rat Genome Database disease ontology annotations
Evidence codes: EXP inferred from experiment; IAGP association of genotype and phenotype

Genes annotated directly (4):
- MT-ND4 (mitochondrially encoded NADH dehydrogenase 4): EXP from CTD PMID:11695835
- MT-ND6 (mitochondrially encoded NADH dehydrogenase 6): EXP from CTD PMID:10072046
- GUCY2D (guanylate cyclase 2D, retinal): IAGP from ClinVar PMID:25741868
- CASK (calcium/calmodulin dependent serine protein kinase): IAGP PMID:9722958

Further genes annotated to more specific terms (61):
ACO2, AFG3L2, ANTXR1, APOA4, CDK13, CDK19, CEP164, CEP290, CISD2, DDHD2, DNAJC30, DNM1L, EPHX1, FDXR, IFT54, IL1A, IL1B, IQCB1, LRAT, MCAT, MECR, MFN2, MIEF1, MT-ATP6, MT-CO1,
MT-CO3, MT-CYB, MT-ND1, MT-ND2, MT-ND3, MT-ND4L, MT-ND5, MT-TH, NDUFAF5, NDUFS2, NPHP1, NPHP4, NR2F1, OPA1, OPA3, PARL, PRICKLE3, PRPS1, RDH12, RP1, RPE65, RPGRIP1, RTN4IP1, SDCCAG8, SOD2,
SSBP1, TBCE, TMEM126A, TMEM218, TP53, TTC21B, VWDE, WDR19, WDR45, WFS1, YME1L1

Disease: Hereditary Optic Atrophies
Hereditary conditions that feature progressive visual loss in association with optic atrophy. Relatively common forms include autosomal dominant optic atrophy (OPTIC ATROPHY, AUTOSOMAL DOMINANT) and Leber hereditary optic atrophy (OPTIC ATROPHY, HEREDITARY, LEBER).
Identifier: DOID:9005850
Synonyms: Hereditary Optic Atrophy
Parent terms: is a optic atrophy; is a Nervous System Heredodegenerative Disorders; is a Hereditary Eye Diseases
Child terms with annotated genes: Senior-Loken syndrome (11); auditory neuropathy and optic atrophy (1); optic atrophy 12 (3); Charcot-Marie-Tooth disease X-linked recessive 5 (1); dominant optic atrophy plus syndrome (1); optic atrophy 3 (1); optic atrophy 10 (1); optic atrophy 11 (1); optic atrophy 7 (1); optic atrophy 5 (1); optic atrophy 1 (2); optic atrophy 9 (1); optic atrophy 2 (1); Bosch-Boonstra-Schaaf optic atrophy syndrome (1); GAPO syndrome (1); Wolfram syndrome (4); Leber hereditary optic neuropathy (30); Optic Atrophy 16 (1); Progressive Encephalopathy with Amyotrophy and Optic Atrophy (1); Optic Atrophy 13 (1); Optic Atrophy 15 (1); Optic Atrophy 14 (1)
